Organism: Mus musculus
Source: miEAA, miRBase Seed family mature

microRNAs (1):
- mmu-miR-7239-5p

microRNA set: CCAUCCU
